Regulon: AT1G76870 binding targets
Species: Arabidopsis thaliana
Database: Plant Cistrome DAP-seq (O'Malley et al. 2016)
Family: Trihelix
Product: transcription factor
GEO sample: GSM1925662
Assay: DAP-seq on native, methylated leaf genomic DNA
Peaks: 456
Target rule: peak summit from 1,000 bp upstream to 200 bp downstream of the gene start

Genes with a peak near their start (173):
ABO1, AGL44, AHP1, AKN2, AP1, AT1G06510, AT1G06515, AT1G06720, AT1G06730, AT1G08310, AT1G11175, AT1G16020, AT1G16480, AT1G16489, AT1G21738, AT1G30282, AT1G30750, AT1G31730, AT1G32280, AT1G35330, AT1G35420, AT1G35780, AT1G43690, AT1G47497, AT1G48315,
AT1G50510, AT1G50930, AT1G52825, AT1G56290, AT1G60670, AT1G63080, AT1G63280, AT1G63610, AT1G65020, AT1G65030, AT1G71980, AT1G72820, AT1G72860, AT1G73970, AT1G77250, AT1G78470, AT2G01010, AT2G01023, AT2G03230, AT2G03550, AT2G08986, AT2G22610, AT2G26730, AT2G27590, AT2G28540,
AT2G45126, AT2G48075, AT3G02125, AT3G03626, AT3G04650, AT3G05675, AT3G09310, AT3G18870, AT3G18880, AT3G19630, AT3G20920, AT3G20930, AT3G21810, AT3G22660, AT3G24030, AT3G27865, AT3G41761, AT3G41762, AT3G41768, AT3G41979, AT3G42160, AT3G44850, AT3G45570, AT3G49980, AT3G51530,
AT3G51540, AT3G53342, AT3G59150, AT3G59890, AT3G61113, AT4G19920, AT4G20300, AT4G24100, AT4G25260, AT4G25835, AT4G29700, AT4G33070, AT4G39930, AT5G01760, AT5G02180, AT5G02520, AT5G03420, AT5G03810, AT5G10070, AT5G10080, AT5G13890, AT5G16410, AT5G17410, AT5G24318, AT5G26960,
AT5G27730, AT5G36300, AT5G37795, AT5G39890, AT5G40150, AT5G40155, AT5G42092, AT5G44820, AT5G44840, AT5G44850, AT5G45960, AT5G47000, AT5G49320, AT5G50050, AT5G62110, AT5G62760, AT5G62770, AT5G63440, AT5G64600, ATARCA, ATGA2OX1, AtLEA4-1, ATU2AF35A, AUF2, BPS1,
CB5LP, CHR18, CPSUFE, CYL1, DCI1, DI19, DYT1, EMB175, EMB2768, EMB3127, ER-ANT1, FdC2, FLA12, FT1, GASA3, GRP20, GRP23, HA1, HDA9, HDG2, HIT1, HMG, HMG1, HMGA, LBA1,
LKP2, MAP18, MGT4, MIR831, MPK1, NAC067, NCRK, NF-YB10, NUDX13, PFK6, PKT4, PSY1R, RBP47C', SAD2, SCAMP2, SCAMP4, SON1, TMKL1, TOE2, TRM4, UKL4, UMAMIT47, WLIM1
